Organism: Rattus norvegicus
Source: miEAA, GO Annotations mature

microRNAs (1):
- rno-miR-17-5p

microRNA set: positive regulation of metalloendopeptidase activity (GO:1904685)
